# BoneMarrow_Zhan02_25genes

Organism: Homo sapiens
Source: GeneSigDB
Tissue: Bone Marrow
Study organism: Human
Platform: affy_HuGeneFL
Source paper: PMID 11861292, Table61

Table 6. Genes with “spiked” expression in subsets of MM PCs from newly diagnosed patients F6-150 Accession numbers listed are GenBank numbers  except those beginning with “HT ” which are provided by the Institute of Genomic Research (TIGR). F6-151 Gene symbol not HUGO approved.

Genes (24):
GALNT3, CRYBB1, FGFR3, MS4A1, GNAT1, CCND1, DUSP2, FBLN2, CCN2, AZGP1, DSC3, MAL, KIAA1549L, IFI27, TSPY10, TSPAN7, PLTP, AR, IFIT3, CST6, CFHR1, LTB, LGALS3BP, EDNRB
